# abnormal lymph node medulla morphology

Organism: Mus musculus
Source: Mouse Genome Informatics, Mammalian Phenotype annotations of single-gene genotypes

any structural anomaly in the area of the lymph node through which lymph leaves the node; it contains macrophages and antibody-secreting plasma cells

Genes whose perturbation gives this phenotype (3):
- Ikzf1 (IKAROS family zinc finger 1): Ikzf1<tm1Kge>/Ikzf1<+> PMID:7585946
- Cdkn2c (cyclin dependent kinase inhibitor 2C): Cdkn2c<tm1Bbd>/Cdkn2c<tm1Bbd> PMID:10880462
- Cebpb (CCAAT/enhancer binding protein beta): Cebpb<tm1Vpo>/Cebpb<tm1Vpo> PMID:7744000

Further genes annotated to more specific terms (6):
- Ctsl (cathepsin L)
- Cxcr2 (C-X-C motif chemokine receptor 2)
- Foxp3 (forkhead box P3)
- Fzd9 (frizzled class receptor 9)
- Hr (Hr, lysine demethylase and nuclear receptor corepressor)
- Il10rb (interleukin 10 receptor, beta)

Identifier: MP:0002348
Parent terms: is a abnormal lymph node morphology
Child terms with annotated genes: abnormal lymph node medullary sinus morphology (1); abnormal lymph node medullary cord morphology (6)
